Relations of Homo sapiens KDM4D in MSigDB transcription factor motif sets, through Pathway Commons

KDM4D has its expression controlled by ATP12A; ELK1; EN1; HOXA4; MAZ; SP1.